Organism: Mus musculus
Source: DIANA-TarBase v9

Targets supported by HITS-CLIP (189):
Aars2 Abat Acaa2 Acadvl Acat1 Acsl5 Actr10 Afmid Ak2 Ak3 Aldh1l1 Amacr Ankrd24 Apob Aqp11 Arcn1 Arhgap12 Atg2a Atp6v1a B4galt1 Baz1a Bbip1 Bpnt2 Cacul1 Canx
Capn2 Caprin1 Ccdc6 Ccn2 Cct6a Cdh2 Cdk12 Cideb Clmn Clptm1 Cltc Col6a3 Copg2 Cox4i1 Cpeb2 Cpox Cpsf4 Cul2 Ddost Ddx3y Dmxl1 Dnhd1 Dnm2 Dock10 Dsg2
Dst Ecpas Eftud2 Ehmt1 Eif4e3 Elavl1 Eme2 Eml2 Epb41l4b Eprs1 Erbb3 Etf1 Etnk1 F12 Fasn Fhip2a Fkbp4 Fndc3b Fosb Fzd6 Gcn1 Ghr Gm49388 Gnmt Gstm3
Gstm4 Gtf2b H2-Q10 Heatr5b Hipk2 Hnf4a Hspa5 Ikzf2 Insig1 Itgb5 Kcnb1 Kdm4a Kdm6b Klf4 Klhl40 Kpnb1 Kyat3 Lactb2 Lmod2 Lpgat1 Lrp6 Macf1 Macir Man2a1 Map3k7
Mgam Mgat2 Myadm Myh9 Ndrg2 Nfat5 Nit1 Nrap Nrbp1 Numb Orc4 P4hb Pan3 Pcf11 Pcx Pdk1 Pdk2 Pdp1 Pemt Pgd Pgpep1 Pigu Plaa Plg Pom121
Ppp2r5a Pptc7 Prdx6 Prkcsh Psmb7 Psmd13 Psme4 Ptpn14 Pzp2 Rabl3 Rapgef4 Rbm47 Rer1 Rfwd3 Rnf114 Rpl4 Ryr2 Sco2 Scp2 Serpinb6b Slc27a2 Slc27a5 Slc38a2 Slc38a4 Slc6a13
Snrpb2 Sorbs2 Srrt Stradb Strip2 Strn4 Syne1 Synj1 Tax1bp1 Terf1 Tgs1 Tgtp1 Tigar Tkfc Tm9sf3 Tmed8 Tmod1 Tnpo1 Tnrc6b Tns2 Top2a Trip12 Trmt2b Tubb4b Txndc15
Uba1 Ubr2 Ugt2a3 Usp45 Vmp1 Zbtb47 Zc3h15 Zfp24 Zfp251 Zfp26 Zfp513 Zfp664 Zmiz1 Zmiz2

Targets supported by qCLASH (1):
- C8a (complement component 8, alpha polypeptide)

microRNA: mmu-miR-199b-5p
